GO term: cellular response to topologically incorrect protein
Species: Drosophila melanogaster
Database: Gene Ontology annotations
Description: Any process that results in a change in state or activity of a cell (in terms of movement, secretion, enzyme production, gene expression, etc.) as a result of a protein that is not folded in its correct three-dimensional structure.
Identifier: GO:0035967
Parent terms: is a cellular response to stress; is a response to topologically incorrect protein
Child terms with annotated genes: cellular response to unfolded protein (31); cellular response to misfolded protein (6)
Aspect: biological process
Evidence codes: IMP mutant phenotype

Genes annotated directly (1):
- Hsc70-4 (Heat shock protein 70 cognate 4): involved in, IMP PMID:12948442

Further genes annotated to more specific terms (37):
Hsp60D, CG5199, Gba1a, Hsp60A, Edem1, Hsp60B, Tmtc4, Ire1, Torsin, Ero1L, Parp16, CG30156, sip3, CG30291, Xbp1, BI-1, Hsc70-3, CG32276, CG4880, Trap1, Edem2, Atf6, CG11857, CG6766, crc,
Gba1b, Der-1, Hsp60C, STUB1, CG34430, Herp, PEK, Yod1, Spp, CG3061, wfs1, Der-2
